Phenotype: abnormal basicranium angle
Species: Mus musculus
Database: Mouse Genome Informatics, Mammalian Phenotype annotations of single-gene genotypes
Description: a deviation from the expected angle formed by a line representing the floor of the anterior cranial fossa intersecting a line representing the axis of the clivus of the base of the skull
Identifier: MP:0009782
Synonyms: abnormal cranial base angle
Parent terms: is a abnormal basicranium morphology
Child terms with annotated genes: decreased basicranium angle (1)

Genes whose perturbation gives this phenotype (1):
- Smg1 (SMG1 nonsense mediated mRNA decay associated PI3K related kinase): Smg1<Gt(AG0297)Wtsi>/Smg1<+> PMID:23277562

Further genes annotated to more specific terms (1):
- pad (paddle)
